# posterior lateral line primordium

Organism: Danio rerio
Source: FishEnrichr library Phenotype GeneRIF Predicted zscore
Set type: genes predicted for the term from their co-expression with genes already linked to it

Genes (43):
- cdc25b (cell division cycle 25B)
- cdc6 (cell division cycle 6 homolog (S. cerevisiae))
- cnot8 (CCR4-NOT transcription complex, subunit 8)
- crabp2b (cellular retinoic acid binding protein 2, b)
- ctnnb2 (catenin, beta 2)
- ddx39ab (DExD-box helicase 39Ab)
- desi2 (desumoylating isopeptidase 2)
- dvl2 (dishevelled segment polarity protein 2)
- elovl4b (ELOVL fatty acid elongase 4b)
- fbl (fibrillarin rRNA 2'-O-methyltransferase)
- fzd7b (frizzled class receptor 7b)
- gar1 (GAR1 ribonucleoprotein)
- gatd3l (glutamine amidotransferase class 1 domain containing 3, like)
- guca1ab.1 (guanylate cyclase activator 1Ab.1)
- hcfc1a (host cell factor C1a)
- hdac1 (histone deacetylase 1)
- hnf1ba (HNF1 homeobox Ba)
- hs3st3l (heparan sulfate (glucosamine) 3-O-sulfotransferase 3-like)
- inaa (internexin neuronal intermediate filament protein, alpha a)
- kitlga (kit ligand a)
- lrp2a (low density lipoprotein receptor-related protein 2a)
- ndrg1b (N-myc downstream regulated 1b)
- opn1lw1 (opsin 1 (cone pigments), long-wave-sensitive, 1)
- opn1sw2 (opsin 1 (cone pigments), short-wave-sensitive 2)
- opn4.1 (opsin 4.1)
- pdgfrb (platelet-derived growth factor receptor, beta polypeptide)
- pkd2 (polycystic kidney disease 2)
- pou5f3 (POU domain, class 5, transcription factor 3)
- rac1a (Rac family small GTPase 1a)
- rarab (retinoic acid receptor, alpha b)
- rbp3 (retinol binding protein 3)
- ren (renin)
- rho (rhodopsin)
- rhol (rhodopsin, like)
- ror2 (receptor tyrosine kinase-like orphan receptor 2)
- sema6d (semaphorin 6D)
- slc26a6l1 (solute carrier family 26 member 6, like 1)
- slc4a2a (solute carrier family 4 member 2a)
- smo (smoothened, frizzled class receptor)
- snai1a (snail family zinc finger 1a)
- wls (Wnt ligand secretion mediator)
- yap1 (Yes1 associated transcriptional regulator)
- zbtb16a (zinc finger and BTB domain containing 16a)
